# nephronophthisis 15

Organism: Homo sapiens
Source: GenCC gene-disease validity submissions

Genes (1):
- CEP164 (centrosomal protein 164): moderate (autosomal recessive, Ambry Genetics); strong (autosomal recessive, Labcorp Genetics (formerly Invitae)) PMID:22863007 PMID:28125082; strong (autosomal recessive, Laboratory for Molecular Medicine); definitive (autosomal recessive, G2P) PMID:22863007 PMID:27708425

Identifier: MONDO:0013917
